Organism: Mus musculus
Source: MSigDB 2026.2.Mm, Mammalian Phenotype Ontology

Members (35):
Adra1b, Afp, Agl, Aida, Atxn2, Cav1, Crebbp, Cthrc1, Dhtkd1, Dnajc15, Eif2ak3, Fgf21, Fnip1, G6pc1, Gaa, Gbe1, Gjb1, Gnmt, Grb10, Gsk3a, Hsd11b1, Khk, Lepr, Lifr, Man2c1,
Mlxipl, Ncoa3, Nhlrc1, Phkb, Pnpla7, Pygl, Scg5, Serac1, Slc37a4, Tub

Gene set: MP_INCREASED_LIVER_GLYCOGEN_LEVEL
greater than the normal concentration of a readily converted carbohydrate reserve in liver
Exact source: MP:0010400
